BISOPROLOL
Homo sapiens, DSigDB

Evidence: ChEMBL activity

Targets (1):
- ADRB1 (adrenoceptor beta 1)
